TCP11L1 (Homo sapiens): relations recorded in curated interaction databases

TCP11L1 interacts with ANKRD13A (BioGRID) [PMID 33961781]; APP (BioGRID) [PMID 21832049]; ARPC5 (BioGRID) [PMID 33961781]; BAP1 (BioGRID) [PMID 35446349]; BRD1 (BioGRID) [PMID 31753913]; CDHR4 (BioGRID) [PMID 33961781]; CDK20 (BioGRID) [PMID 33961781]; CDRT15P3 (BioGRID) [PMID 33961781]; CNOT7 (IntAct/BioGRID) [PMID 32296183]; CST11 (BioGRID) [PMID 33961781]; CUL3 (BioGRID) [PMID 35563538]; DDIT4L (IntAct/BioGRID) [PMID 32296183]; ERBB3 (BioGRID) [PMID 33961781]; ERCC6L2 (IntAct/BioGRID) [PMID 32296183]; F12 (BioGRID) [PMID 33961781]; FAM174A (BioGRID) [PMID 33961781]; GZMH (BioGRID) [PMID 33961781]; HLA-DPB1 (BioGRID) [PMID 33961781]; HMG20A (IntAct/BioGRID) [PMID 32296183]; IKBKG (IntAct/BioGRID) [PMID 20098747]; IL12RB1 (BioGRID) [PMID 33961781]; IPO4 (IntAct/BioGRID) [PMID 32296183]; KLHL14 (BioGRID) [PMID 33961781]; LHX2 (IntAct/BioGRID) [PMID 32296183]; MAGEA12 (IntAct/BioGRID) [PMID 32296183].
TCP11L1 interacts with MANF (IntAct/BioGRID) [PMID 30021884]; MCM2 (BioGRID) [PMID 25963833]; MEOX1 (IntAct/BioGRID) [PMID 32296183]; MGARP (BioGRID) [PMID 33961781]; NAAA (BioGRID) [PMID 33961781]; NAGS (BioGRID) [PMID 33961781]; NEDD4 (BioGRID) [PMID 19953087]; OGT (BioGRID) [PMID 32994395]; PAX6 (IntAct/BioGRID) [PMID 32296183]; PEX14 (IntAct) [PMID 21525035]; PKD1L2 (BioGRID) [PMID 33961781]; PLEKHS1 (IntAct/BioGRID) [PMID 32296183]; PPM1M (BioGRID) [PMID 33961781]; PRKN (BioGRID) [PMID 35256949]; PRSS22 (BioGRID) [PMID 33961781]; PRXL2B (IntAct/BioGRID) [PMID 32296183]; PSMD4 (IntAct/BioGRID) [PMID 32296183]; REL (IntAct/BioGRID) [PMID 32296183]; RIPK3 (BioGRID) [PMID 33961781]; SDCBP2 (IntAct/BioGRID) [PMID 32296183]; SNW1 (IntAct/BioGRID) [PMID 32296183]; SPCS3 (BioGRID) [PMID 33961781]; SULT1C4 (BioGRID) [PMID 33961781]; TBCD (IntAct/BioGRID) [PMID 27173435]; TBX6 (IntAct/BioGRID) [PMID 32296183].
TCP11L1 interacts with TES (BioGRID) [PMID 28378594]; TRIM21 (IntAct/BioGRID) [PMID 32296183]; TRIM25 (BioGRID) [PMID 29117863]; TRIM67 (BioGRID) [PMID 36215168]; TSHR (BioGRID) [PMID 33961781]; TSNAX (IntAct/BioGRID) [PMID 32296183]; TTC5 (IntAct/BioGRID) [PMID 28514442, 33961781]; TUBA1A (IntAct/BioGRID) [PMID 27291054, 29568061]; TUBA1B (BioGRID) [PMID 35271311]; TUBA4A (BioGRID) [PMID 33961781]; TUBB (IntAct/BioGRID) [PMID 20360068, 28514442, 33961781]; TUBB1 (BioGRID) [PMID 33961781]; TUBB2A (BioGRID) [PMID 33961781]; TUBB2B (IntAct/BioGRID) [PMID 26186194, 28514442, 33961781]; TUBB3 (IntAct/BioGRID) [PMID 27291054, 28514442, 33961781]; TUBB4A (BioGRID) [PMID 33961781]; TUBB4B (BioGRID) [PMID 33961781, 35271311]; TUBB6 (BioGRID) [PMID 33961781]; VIRMA (BioGRID) [PMID 29507755]; VPS52 (IntAct/BioGRID) [PMID 32296183]; VWA2 (BioGRID) [PMID 33961781]; WWTR1 (IntAct/BioGRID) [PMID 32296183]; ZNF836 (IntAct/BioGRID) [PMID 27173435].